GO0043537 negative regulation of blood vessel endothelial cell migration
Mus musculus, miEAA, miRWalk GO mature

microRNAs (2):
- mmu-let-7b-5p
- mmu-miR-15a-5p
